Cell type: Monocyte, Kidney, Kidney cancer
Species: Homo sapiens
Database: CellMarker 2.0
Cell Ontology: CL:0000576
Papers: Macrophage HIF-1α Is an Independent Prognostic Indicator in Kidney Cancer. Clinical cancer research : an official journal of the American Association for 2020 (PMID 32586940)
Tissue: Kidney
Condition: Kidney cancer

Marker genes (2):
- CD68 (CD68 molecule): experiment (PMID 32586940)
- CD14 (CD14 molecule): experiment (PMID 32586940)
